Compound: PD085747
Species: Homo sapiens
Database: Probes & Drugs

Targets (4):
- CASP1 (caspase 1): biochemical pActivity 5.7
- CASP7 (caspase 7): biochemical pActivity 6.1
- CASP4 (caspase 4): biochemical pActivity 5.55
- CASP3 (caspase 3): biochemical pActivity 7.14; cellular pActivity 7.22
